CHCHD3 (Homo sapiens): relations recorded in curated interaction databases

CHCHD3 interacts with AAR2 (BioGRID) [PMID 28515276]; ABCD1 (BioGRID) [PMID 31536960]; ACE2 (BioGRID) [PMID 34709727, 36057605]; ACO2 (BioGRID) [PMID 27684187]; ACTB (IntAct/BioGRID) [PMID 26496610]; ADCK1 (BioGRID) [PMID 27499296]; AIFM1 (IntAct/BioGRID) [PMID 29568061, 34079125]; AKAP1 (BioGRID) [PMID 34079125]; AMOTL2 (BioGRID) [PMID 21516116]; ANKS1A (BioGRID) [PMID 32296183]; ANLN (BioGRID) [PMID 31586073]; APOO (BioGRID) [PMID 32877691]; APOOL (BioGRID) [PMID 27499296, 33961781]; ARHGAP20 (BioGRID) [PMID 32203420]; ARHGAP35 (BioGRID) [PMID 32203420]; ARHGAP36 (BioGRID) [PMID 32203420]; ARHGEF10L (BioGRID) [PMID 32203420]; ARHGEF4 (BioGRID) [PMID 32203420]; ARMC7 (IntAct/BioGRID) [PMID 32296183]; ARMCX2 (BioGRID) [PMID 31536960]; ATG2A (IntAct) [PMID 31412244]; ATP5PO (BioGRID) [PMID 31536960]; B3GAT1 (BioGRID) [PMID 34079125]; BIRC3 (BioGRID) [PMID 30948266]; BLZF1 (IntAct/BioGRID) [PMID 25416956, 32296183].
CHCHD3 interacts with BMI1 (IntAct) [PMID 34316702]; C15orf48 (BioGRID) [PMID 27499296]; C2CD6 (IntAct/BioGRID) [PMID 32296183]; CALCOCO2 (IntAct/BioGRID) [PMID 25416956]; CAPZB (BioGRID) [PMID 35271311]; CARD19 (BioGRID) [PMID 33961781]; CBY2 (IntAct/BioGRID) [PMID 25416956]; CCDC33 (BioGRID) [PMID 25416956]; CCDC8 (BioGRID) [PMID 24711643]; CCDC85B (IntAct/BioGRID/HPRD) [PMID 16189514]; CCDC90B (BioGRID) [PMID 32877691]; CD247 (IntAct) [PMID 24502978]; CDC42 (BioGRID) [PMID 31871319]; CEP72 (IntAct/BioGRID) [PMID 32296183]; CFTR (IntAct) [PMID 31324722, 36012204]; CHCHD10 (IntAct) [PMID 26666268]; CHCHD6 (IntAct/BioGRID) [PMID 26666268, 30021884, 33961781]; CHMP4B (BioGRID) [PMID 31586073]; CHMP4C (BioGRID) [PMID 31586073]; CLCN3 (IntAct/BioGRID) [PMID 30021884]; CLPB (BioGRID) [PMID 32877691]; CLPP (BioGRID) [PMID 30877431, 31056398]; COQ2 (IntAct/BioGRID) [PMID 29128334]; COX14 (IntAct/BioGRID) [PMID 29568061]; COX15 (BioGRID) [PMID 32877691].
CHCHD3 interacts with COX4I1 (IntAct/BioGRID) [PMID 29568061, 34079125]; CUL7 (BioGRID) [PMID 24711643]; CYSRT1 (IntAct/BioGRID) [PMID 32296183]; DEPDC1B (BioGRID) [PMID 32203420]; DIABLO (BioGRID) [PMID 32877691]; DLAT (BioGRID) [PMID 31536960]; DLST (IntAct/BioGRID) [PMID 29128334]; DNAJA2 (BioGRID) [PMID 33957083]; DNAJB5 (BioGRID) [PMID 33957083]; DNAJB8 (BioGRID) [PMID 33957083]; DNAJC1 (BioGRID) [PMID 33957083]; DNAJC11 (IntAct/BioGRID) [PMID 26496610, 35271311]; DNAJC30 (BioGRID) [PMID 33957083]; DNAJC4 (BioGRID) [PMID 33957083]; DNAJC5 (BioGRID) [PMID 33957083]; DNAJC7 (BioGRID) [PMID 33957083]; DUSP22 (BioGRID) [PMID 27432908]; ECT2 (BioGRID) [PMID 22990118, 31586073]; EFHC1 (IntAct/BioGRID) [PMID 32296183]; EGFR (BioGRID) [PMID 24797263]; EGLN3 (BioGRID) [PMID 26972000]; ENG (IntAct/BioGRID) [PMID 31540324]; ENKD1 (IntAct/BioGRID) [PMID 32296183]; ERH (IntAct/BioGRID) [PMID 20360068]; ESR2 (BioGRID) [PMID 29509190].
CHCHD3 interacts with EXOC5 (BioGRID) [PMID 33961781]; EZH2 (BioGRID) [PMID 24457600, 36517590]; FAM13B (IntAct/BioGRID) [PMID 32203420]; FANCD2 (BioGRID) [PMID 31180492]; FANCL (IntAct/BioGRID) [PMID 25416956, 32296183]; FAXC (BioGRID) [PMID 33961781]; FHIP2B (IntAct) [PMID 34882091]; FMNL1 (BioGRID) [PMID 23182705]; FURIN (BioGRID) [PMID 34709727]; G3BP1 (BioGRID) [PMID 26777405]; GMCL2 (IntAct/BioGRID) [PMID 21516116, 25416956]; GOLGA2 (IntAct/BioGRID) [PMID 25416956]; GOLT1B (IntAct/BioGRID) [PMID 26496610]; GPRASP2 (BioGRID) [PMID 24778252]; HAPSTR1 (BioGRID) [PMID 33660365]; HDAC4 (IntAct/BioGRID) [PMID 30021884]; HDAC8 (IntAct/BioGRID) [PMID 23752268]; HERC2 (IntAct) [PMID 29426014]; HEXIM1 (BioGRID) [PMID 29845934]; HNF4A (BIND) [PMID 14988562]; HRAS (IntAct/BioGRID) [PMID 30194290, 30639242]; HSPA5 (BioGRID) [PMID 31536960]; HSPB1 (BioGRID) [PMID 30669930]; HTRA2 (IntAct/BioGRID) [PMID 31617661]; HTT (IntAct) [PMID 32814053].
CHCHD3 interacts with IFITM3 (BioGRID) [PMID 34709727]; IMMP1L (IntAct/BioGRID) [PMID 31617661]; IMMP2L (IntAct/BioGRID) [PMID 31617661]; IMMT (IntAct/BioGRID) [PMID 17624330, 26666268, 27153535, 31536960, 33961781]; JUN (IntAct) [PMID 25609649]; KANK2 (IntAct/BioGRID) [PMID 32296183]; KAT5 (IntAct) [PMID 32814053]; KIF14 (BioGRID) [PMID 31586073]; KIF20A (BioGRID) [PMID 31586073]; KIF23 (BioGRID) [PMID 31586073]; KRAS (IntAct/BioGRID) [PMID 30194290, 34079125]; KRT40 (IntAct/BioGRID) [PMID 25416956]; KRTAP4-12 (IntAct/BioGRID/HPRD) [PMID 16189514]; LACTB (IntAct/BioGRID) [PMID 31617661]; LAMP2 (BioGRID) [PMID 34079125]; LAMP3 (BioGRID) [PMID 34079125]; LMBR1L (BioGRID) [PMID 31073040]; LMNB1 (BioGRID) [PMID 35271311]; LMO1 (IntAct/BioGRID) [PMID 32296183]; LMO3 (IntAct) [PMID 32814053]; LRRC59 (BioGRID) [PMID 31536960]; LRRK2 (IntAct) [PMID 31046837]; LZTS2 (IntAct/BioGRID) [PMID 25416956]; MARCKS (BioGRID) [PMID 34079125]; MDC1 (BioGRID) [PMID 22990118].
CHCHD3 interacts with MGST3 (IntAct/BioGRID) [PMID 29568061]; MICOS10 (BioGRID) [PMID 22114354]; MICOS13 (BioGRID) [PMID 27499296]; MMGT1 (IntAct/BioGRID) [PMID 26496610]; MTCH1 (BioGRID) [PMID 32877691]; MTCH2 (BioGRID) [PMID 32877691]; MTM1 (BioGRID) [PMID 28675297]; MTX2 (IntAct/BioGRID) [PMID 26496610, 28514442, 32877691, 33961781]; MTX3 (BioGRID) [PMID 33961781]; MYC (IntAct/BioGRID) [PMID 21150319, 29467282]; MYO19 (IntAct/BioGRID) [PMID 26496610]; MYO1C (IntAct/BioGRID) [PMID 26496610]; MYO5C (IntAct/BioGRID) [PMID 30021884]; NBPF19 (BioGRID) [PMID 32296183]; NCL (BioGRID) [PMID 27049334]; NDUFA4 (BioGRID) [PMID 27499296]; NDUFA8 (BioGRID) [PMID 26344197]; NDUFS4 (BioGRID) [PMID 31536960]; NGEF (BioGRID) [PMID 32203420]; NOTCH2NLA (IntAct/BioGRID) [PMID 25416956, 32296183]; NOTCH2NLC (IntAct) [PMID 32296183]; NPM1 (BioGRID) [PMID 23402259]; NR3C1 (BioGRID) [PMID 31182584]; NRAS (IntAct/BioGRID) [PMID 30194290, 30639242]; NTAQ1 (IntAct/BioGRID) [PMID 32296183].
CHCHD3 interacts with NTRK1 (BioGRID) [PMID 25921289]; NUDT3 (IntAct/BioGRID) [PMID 21900206]; NUP35 (BioGRID) [PMID 32344865]; NUTF2 (IntAct/BioGRID) [PMID 32296183]; NUTM1 (BioGRID) [PMID 32296183]; OBSL1 (BioGRID) [PMID 24711643]; OCIAD1 (BioGRID) [PMID 27499296, 32877691]; OMA1 (IntAct/BioGRID) [PMID 31617661]; OPA1 (BioGRID) [PMID 32877691]; OPTN (BioGRID) [PMID 31723608]; PAGE4 (BioGRID) [PMID 32698014]; PAN2 (BioGRID) [PMID 23398456]; PARL (IntAct/BioGRID) [PMID 31617661]; PDE2A (BioGRID) [PMID 33087821]; PDE4DIP (IntAct/BioGRID) [PMID 25416956]; PDHA1 (IntAct/BioGRID) [PMID 29128334]; PGAM5 (BioGRID) [PMID 31536960]; PHB1 (BioGRID) [PMID 27025967]; PHB2 (BioGRID) [PMID 34079125]; PHGDH (BioGRID) [PMID 32783943]; PLEKHA4 (BioGRID) [PMID 31091453]; PLGRKT (IntAct/BioGRID) [PMID 29568061]; PPP1CA (IntAct/BioGRID) [PMID 19389623]; PPP1CB (IntAct/BioGRID) [PMID 32296183]; PRC1 (IntAct/BioGRID) [PMID 30021884].
CHCHD3 interacts with PRKN (BioGRID) [PMID 24244333, 32929329, 35256949, 35509820]; PTPRM (BioGRID) [PMID 28675297]; RAB2A (IntAct/BioGRID) [PMID 26496610]; RAB3IL1 (IntAct) [PMID 31515488]; RAB3IP (IntAct/BioGRID) [PMID 25416956]; RAB5C (IntAct/BioGRID) [PMID 26496610]; RAB7A (IntAct/BioGRID) [PMID 26496610]; RAB8A (IntAct/BioGRID) [PMID 27173435]; RAC1 (BioGRID) [PMID 31871319]; RAC2 (BioGRID) [PMID 31871319]; RAC3 (BioGRID) [PMID 31871319]; RARA (BioGRID) [PMID 23402259]; RBM11 (IntAct) [PMID 35914814]; RECQL4 (BioGRID) [PMID 29229926]; RGL3 (IntAct/BioGRID) [PMID 30021884]; RHOA (BioGRID) [PMID 31871319]; RHOB (BioGRID) [PMID 31871319, 34079125]; RHOD (BioGRID) [PMID 31871319]; RHOF (BioGRID) [PMID 31871319]; RHOG (BioGRID) [PMID 31871319]; RHOH (BioGRID) [PMID 31871319]; RHOJ (BioGRID) [PMID 31871319]; RHOQ (BioGRID) [PMID 31871319]; RHOT2 (BioGRID) [PMID 32877691]; RMDN3 (BioGRID) [PMID 32877691].
CHCHD3 interacts with RMND1 (BioGRID) [PMID 32877691]; RND2 (BioGRID) [PMID 31871319]; RNF11 (BioGRID) [PMID 31985874]; RNF113A (BioGRID) [PMID 35819319]; RNF2 (BioGRID) [PMID 24457600]; RPGRIP1 (IntAct/BioGRID) [PMID 25416956]; SAMM50 (IntAct/BioGRID) [PMID 25416956, 32296183, 32877691, 33961781, 34037656]; SCO1 (IntAct/BioGRID) [PMID 29568061]; SDHA (IntAct/BioGRID) [PMID 29128334]; SEC61B (BioGRID) [PMID 32788342]; SETDB1 (IntAct) [PMID 32814053]; SFXN1 (IntAct/BioGRID) [PMID 29568061, 34079125]; SHANK3 (IntAct/BioGRID) [PMID 30021884]; SLC16A11 (IntAct) [PMID 28666119]; SLC25A12 (BioGRID) [PMID 32877691]; SLC25A46 (BioGRID) [PMID 28057766, 32877691]; SLC25A51 (BioGRID) [PMID 32877691]; SMURF1 (BioGRID) [PMID 34662580]; SNRPD3 (BioGRID) [PMID 22939629]; SPAG5 (IntAct/BioGRID) [PMID 25416956]; SPRTN (BioGRID) [PMID 33567341]; SQSTM1 (BioGRID) [PMID 30581152, 34037656]; SSX2IP (IntAct/BioGRID) [PMID 25416956]; STAT1 (IntAct) [PMID 26966684]; STIP1 (BioGRID) [PMID 33239621].
CHCHD3 interacts with SURF1 (BioGRID) [PMID 32877691]; SUZ12 (BioGRID) [PMID 24457600]; TBCK (IntAct/BioGRID) [PMID 32707033]; TBL2 (BioGRID) [PMID 31536960]; TCF3 (BioGRID) [PMID 22354994]; TIMM29 (BioGRID) [PMID 32877691]; TMEM70 (BioGRID) [PMID 32877691]; TMPRSS11B (BioGRID) [PMID 34709727]; TOMM20 (IntAct/BioGRID) [PMID 29568061]; TOMM22 (IntAct/BioGRID) [PMID 29568061]; TOMM40 (IntAct/BioGRID) [PMID 26496610, 33961781]; TOP3B (BioGRID) [PMID 34709727]; TOR1AIP1 (IntAct/BioGRID) [PMID 26496610]; TRAF1 (IntAct/BioGRID) [PMID 25416956]; TRAK1 (BioGRID) [PMID 33961781]; TRAK2 (BioGRID) [PMID 33961781]; TRIM14 (BioGRID) [PMID 29053956]; TRIM25 (BioGRID) [PMID 29117863]; TRIM27 (IntAct/BioGRID) [PMID 25416956]; TRIM28 (BioGRID) [PMID 29955894]; TRIM29 (IntAct/BioGRID) [PMID 26496610]; TRIM64C (IntAct/BioGRID) [PMID 30021884]; TRIM67 (BioGRID) [PMID 36215168]; UBC (BioGRID) [PMID 16196087]; UFL1 (BioGRID) [PMID 32807901].
CHCHD3 interacts with USHBP1 (IntAct/BioGRID) [PMID 25416956]; VAPA (IntAct/BioGRID) [PMID 26496610]; VCAM1 (IntAct) [PMID 22623428]; VDAC1 (IntAct/BioGRID) [PMID 29128334]; VIRMA (BioGRID) [PMID 29507755]; WFS1 (IntAct/BioGRID) [PMID 31536960, 32814053]; YME1L1 (IntAct/BioGRID) [PMID 31617661]; YWHAG (IntAct) [PMID 32814053]; ZDHHC5 (IntAct) [PMID 31402609]; ZRANB1 (BioGRID) [PMID 35944360].
CHCHD3 is in a complex with APOO (IntAct/CORUM) [PMID 14681455, 25997101, 26477565, 30496485, 31387448]; APOOL (IntAct/CORUM) [PMID 14681455, 25997101, 26477565, 30496485, 31387448]; CHCHD6 (IntAct/CORUM) [PMID 14681455, 25997101, 26477565, 30496485, 31387448]; DNAJC11 (CORUM) [PMID 26477565]; IMMT (IntAct/CORUM) [PMID 14681455, 23676277, 25997101, 26477565, 30496485, 31387448]; MICOS10 (IntAct/CORUM) [PMID 14681455, 23676277, 25997101, 26477565, 30496485, 31387448]; MICOS13 (IntAct/CORUM) [PMID 14681455, 25997101, 26477565, 30496485, 31387448]; MTX1 (CORUM) [PMID 26477565]; MTX2 (CORUM) [PMID 26477565]; SAMM50 (CORUM) [PMID 26477565].